GO term: DNA topoisomerase type I (single strand cut, ATP-independent) activity
Species: Danio rerio
Database: Gene Ontology annotations
Description: Catalysis of a DNA topological transformation by transiently cleaving one DNA strand at a time to allow passage of another strand; changes the linking number by +1 per catalytic cycle.
Identifier: GO:0003917
Synonyms: type I DNA topoisomerase activity; type I topoisomerase activity
Parent terms: is a DNA topoisomerase activity
Aspect: molecular function
Evidence codes: IBA biological aspect of ancestor; IEA electronic annotation

Genes annotated directly (5):
- top1b (DNA topoisomerase Ib): enables, IEA; IBA
- top1mt (DNA topoisomerase I mitochondrial): enables, IEA
- top3a (DNA topoisomerase III alpha): enables, IEA; IBA
- top3b (DNA topoisomerase III beta): enables, IEA
- zgc:173742 (zgc:173742): enables, IEA; IBA
